Organism: Homo sapiens
Source: miEAA, miRTarBase mature

microRNAs (10):
- hsa-miR-3127-3p
- hsa-miR-3183
- hsa-miR-4279
- hsa-miR-6758-3p
- hsa-miR-4723-3p
- hsa-miR-335-5p
- hsa-miR-6756-3p
- hsa-miR-6769b-3p
- hsa-miR-2355-5p
- hsa-miR-7111-3p

microRNA set: POU6F1
